Organism: Saccharomyces cerevisiae S288C
Source: Gene Ontology annotations
Aspect: molecular function
Evidence codes: IMP mutant phenotype

Genes annotated directly (1):
- ADH6 (NADP-dependent alcohol dehydrogenase): enables, IMP PMID:16652391

GO term: hydroxymethylfurfural reductase (NADPH) activity
Catalysis of the reaction: 5-hydroxymethylfurfural + NADPH + H+ = 2,5-bis-hydroxymethylfuran + NADP+.
Identifier: GO:0033845
Parent terms: is a oxidoreductase activity, acting on the CH-OH group of donors, NAD or NADP as acceptor
